Organism: Danio rerio
Source: Gene Ontology annotations
Aspect: biological process
Evidence codes: ISS sequence or structural similarity

Genes annotated directly (1):
- adprhl1 (ADP-ribosylhydrolase like 1): involved in, ISS

GO term: cardiac chamber ballooning
The morphogenic growth in which the chambers of the heart expand in size, contributing to their shaping.
Identifier: GO:0003242
Parent terms: is a growth involved in heart morphogenesis; part of cardiac chamber morphogenesis
